Gene list: GALNS
Species: Homo sapiens
Database: Enrichr library BioPlex 2017
Set type: proteins that physically interact with the named protein or belong to its complex
Resource: http://bioplex.hms.harvard.edu/

Genes (27):
PTPRK, TAFAZZIN, DNASE2B, TPSB2, ARSA, PRG3, P2RX5, OLFM2, SPACA4, SIAE, NAAA, DEFA1, SLAMF1, DPEP2, INSL5, PLAUR, CRIPTO, ALPG, ERLIN2, ISLR, IDS, LYZL1, LYPD4, LYZL2, PSG8,
PRG2, WNT16
